all-trans-decaprenyl-diphosphate synthase activity
Bos taurus, Gene Ontology annotations

Catalysis of the reaction: 7 isopentenyl diphosphate + (2E,6E)-farnesyl diphosphate = all-trans-decaprenyl diphosphate + 7 diphosphate.

Identifier: GO:0097269
Synonyms: (2E,6E)-farnesyl-diphosphate:isopentenyl-diphosphate farnesyltranstransferase activity; 2-trans,6-trans-farnesyl diphosphate activity
Parent terms: is a prenyl diphosphate synthase activity
Aspect: molecular function
Evidence codes: IEA electronic annotation

Genes annotated directly (2):
- PDSS1 (decaprenyl diphosphate synthase subunit 1): enables, IEA
- PDSS2 (decaprenyl diphosphate synthase subunit 2): contributes to, IEA
